Organism: Homo sapiens
Source: IntOGen compendium of mutational cancer drivers

Drivers (11):
- PTPRD (protein tyrosine phosphatase receptor type D): activating, (4% of 57 samples, HARTWIG_WGS_SIC_2023)
- MAX (MYC associated transcriptional regulator X): activating, (5% of 57 samples, HARTWIG_WGS_SIC_2023)
- EGFR (epidermal growth factor receptor): activating, (4% of 57 samples, HARTWIG_WGS_SIC_2023)
- KMT2A (lysine methyltransferase 2A): activating, (5% of 57 samples, HARTWIG_WGS_SIC_2023)
- BCOR (BCL6 corepressor): loss of function, (5% of 57 samples, HARTWIG_WGS_SIC_2023)
- TP53 (tumor protein p53): activating, (4% of 57 samples, HARTWIG_WGS_SIC_2023)
- FAT3 (FAT atypical cadherin 3): activating, (4% of 57 samples, HARTWIG_WGS_SIC_2023)
- NUP214 (nucleoporin 214): activating, (4% of 57 samples, HARTWIG_WGS_SIC_2023)
- CDKN1B (cyclin dependent kinase inhibitor 1B): loss of function, (5% of 57 samples, HARTWIG_WGS_SIC_2023)
- SNX29 (sorting nexin 29): activating, (4% of 57 samples, HARTWIG_WGS_SIC_2023)
- FAT1 (FAT atypical cadherin 1): activating, (4% of 57 samples, HARTWIG_WGS_SIC_2023)

Gene list: Driver genes in SIC
Parent terms: is a Cancer driver genes, all tumour types
